GO0010942 positive regulation of cell death
Mus musculus, miEAA, miRWalk GO mature

microRNAs (22):
mmu-let-7c-5p, mmu-miR-101a-3p, mmu-miR-106b-5p, mmu-miR-122-5p, mmu-miR-124-3p, mmu-miR-15a-5p, mmu-miR-17-5p, mmu-miR-181a-5p, mmu-miR-199a-3p, mmu-miR-205-5p, mmu-miR-20a-5p, mmu-miR-223-3p, mmu-miR-24-3p, mmu-miR-26a-5p, mmu-miR-297a-5p, mmu-miR-301b-3p, mmu-miR-30e-5p, mmu-miR-34b-5p, mmu-miR-425-5p, mmu-miR-503-5p, mmu-miR-7578, mmu-miR-9-5p
